Disease: developmental and epileptic encephalopathy 66
Species: Drosophila melanogaster
Database: Alliance of Genome Resources disease annotations
Description: A developmental and epileptic encephalopathy characterized by onset in the first days or weeks of life of seizures, global developmental delay with hypotonia, behavioral abnormalities, and dysmorphic features or ophthalmologic defects that has material basis in heterozygous mutation in the PACS2 gene on chromosome 14q32.
Identifier: DOID:0080446
Synonyms: DEE66; early infantile epileptic encephalopathy 66; EIEE66; PACS2-RELATED CONDITION
Parent terms: is a early infantile epileptic encephalopathy; is a autosomal dominant disease; is a developmental and epileptic encephalopathy
Evidence codes: IEA electronic annotation

Associated genes (1):
- KrT95D (Krueppel target at 95D): implicated via orthology, IEA based on PACS2 (Hsa)
